Organism: Homo sapiens
Source: Harmonizome dataset CCLE Cell Line Gene CNV Profiles
Set type: cell line
Association: gene-cell line associations by copy number variation of gene across cell lines
Measurement: copy number variation by microarray

High copy number (1625):
APOC4-APOC2, PSG9, PSG4, PSG5, APOC4, APOC2, KIAA1958, MYPOP, IGFL1, HIF3A, ALPK3, LETMD1, SCGB2B3P, IRF2BP1, APOC1P1, SYMPK, PPP5C, HIGD1C, ZNF569, ZNF30, NOVA2, CLPTM1, CCDC61, TMT1A, SCGB2B2,
FOXA3, MIR769, NANOS2, IGFL3, IGFL2, IGFL4, DKFZP434J0226, ZNF570, SLC11A2, PGLYRP1, CEACAM1, CEACAM8, LINC00904, C3orf62, MIR4271, IHO1, LOC284344, UBE2G1, MED11, CXCL16, ARRB2, PELP1, ANKFY1, SMTNL2, CYB5D2,
SPNS3, MYBBP1A, GGT6, SPNS2, ERCC1, POLR1G, PPM1N, VASP, ACOXL, BCL2L11, FOSB, RTN2, TRAPPC6A, MARK4, RELB, CLASRP, GEMIN7, ZNF296, PPP1R37, BLOC1S3, EXOC3L2, PPP1R13L, NKPD1, TMSB4X, FAM9C,
CKM, TLR7, TLR8-AS1, TLR8, KLC3, PRPS2, MIR4267, ERCC2, CRIPTO, LRRC2, ALS2CL, TMIE, PRSS50, LOC100132146, CBLC, APOC1, BCAM, ZNF180, APOE, TOMM40, NECTIN2, IGSF23, MIR4531, CEACAM19, CEACAM16,
PVR, CEACAM22P, CEACAM20, SULT1C3, LOC285000, RGPD3, ECRG4, UXS1, MRPS9, ST6GAL2, LINC01114, POU3F3, LOC642423, LINC01102, LOC100287010, NCK2, SLC5A7, ZC3H8, MIR218-2, ZC3H6, RGPD8, MERTK, TMEM87B, ANAPC1, FBLN7,
GLG1, SULT1C2, SULT1C4, RFWD3, WDR59, SULT1C5P, ZNRF1, MLKL, FA2H, USP10, MTLN, LOC100507334, MALL, NPHP1, SOWAHC, SEPTIN10, LIMS1, GCC2, TSLIG2, GPR45, TGFBRAP1, TFCP2, ACAP2, MAPK6, FHL2,
PRSS42P, MYG1, PFDN5, ESPL1, SLC61A1, CHCHD5, POLR1B, TTL, SLC20A1, FLJ42351, KALRN, ALOX15, LOC100288814, FAM9B, AMELX, FAM9A, HCCS, MSL3, CSRNP2, TCTN1, RHOA, GPX1, USP4, RAD9B, ARPC3,
PPTC7, GPN3, VPS29, FAM216A, ERCC3, CYP27C1, MAP3K2, PROC, MIR4783, IWS1, LIMS2, GPR17, MYO7B, HS6ST1, SAP130, POLR2D, AMMECR1L, SFT2D3, WDR33, GYPC, BCL3, CLCN4, IL1A, IL1B, IL36RN,
IL36A, IL36B, IL38, IL37, IL36G, PLGLA, PANTR1, RARS1, FBLL1, MIR103A1, MIR103B1, PANK3, WWC1, SLC46A2, SLC38A5, FTSJ1, PORCN, MIR4720, GAN, BCO1, GPR176, ANKRD63, SRP14, EIF2AK4, INIP,
MIR4266, SH3RF3-AS1, MIR4265, CCDC138, RANBP2, EDAR, PAK6-AS1, BUB1B, PAK6, BMF, COL6A3, COPS8, PLCB2, MIR942, VTCN1, TTF2, TRIM45, CD101, CMC2, CENPN, ATMIN, C16orf46, GCSH, LRIG2, NKIRAS1,
RPL15, AKR7A2P1, UBE2E1, HSDL2, CSAD, ZNF740, NPFF, SUSD1, AAAS, SP7, ITGB7, RARG, AMHR2, PRR13, PCBP2, SP1, CKAP2L, MID1, MIR4668, GNG10, SHOC1, DNAJC25, DNAJC25-GNG10, TBL1X, SHROOM2,
GPR143, ANOS1, VCX2, MIR651, VCX3B, UGGT1, WDR5B, FAM162A, CADM2, MIX23, CSTA, URI1, KPNA1, PARP9, DPP10-AS1, IL33R, IL1R2, IL1R1, IL36R, TMEM182, SLC67A2, SLC9A2, IL18RAP, MIR4772, IL18R1,
SLC9A4, SNX30, SLC25A35, RANGRF, HDAC6, SSX5, SSX3, GATA1, LINC00324, EBP, WDR13, GLOD5, TBC1D25, WAS, RBM3, SUV39H1, PFAS, CTC1, AURKB, CCDC74B, VAMP2, HES7, ALOX12B, MIR4314, PER1,
MED15P9, CNTROB, TMEM107, ALOX15B, BORCS6, MIR4521, GUCY2D, ALOXE3, TRAPPC1, SLC16A1, CD58, SH3RF3, MIR320B1, CD2, ARHGAP24, MAP4K4, SRP14-DT, EN1, IGSF3, MARCO, INSIG2, OR1G1, MAN1A2, OR1A2, OPA3,
OR1D5, ST7L, CAPZA1, TAFA3, RHOC, MOV10, PPM1J, PKD1L2, PRSS46P, THBS1, MAP3K12, TARBP2, MIR1253, LOC643441, UGCG, MIR4767, FAM168B, PLEKHB2, RPL12, SNORA65, ZNF79, LRSAM1, LHX2, CFAP52, DHRS7C,
TMEM185B, TFCP2L1, LINC01101, EPB41L5, INHBB, RALB, PTPN4, RNU4ATAC, CFAP221, TMEM177, CLASP1, KCNAB3, SCARNA21, CHD3, LOC284023, GLI2, TMEM88, KDM6B, NAA38, CYB5D1, MIR330, EML2-AS1, EML2, GPR4, ETHE1,
ZNF428, SRRM5, ZNF575, ZNF576, CADM4, IRGC, ZNF283, PLAUR, IRGQ, PINLYP, XRCC1, LYPD3, PHLDB3, KMT2B, HAUS5, RBM42, UPK1A, UPK1A-AS1, ETV2, ZBTB32, COX6B1, VCX, ZNF233, ZNF227, ZNF112,
ZNF235, LRRC37A5P, IL1RN, LOC100131496, LINC01191, SLC35F5, LOC100499194, ACTR3, MIR4782, PSD4, PAX8-AS1, ZNF229, CCDC93, DDX18, UBR1, SPDYE4, CCDC42, CDAN1, ARHGEF15, TTBK2, SNORD10, SNORA67, SNORA48, EIF4A1, SENP3-EIF4A1,
SENP3, TNFSF13, SSX1, MPDU1, CD68, SOX15, MIR4770, VCX3A, NCOA3, ATP1A1, ATP1A1-AS1, TENM2, FAR2P2, MIR627, TMEM87A, ATP1B2, HAUS2, LRRC57, DAD1, TGM5, TGM7, ZSCAN29, EPB42, LCMT2, MAPDA,
TUBGCP4, CCNDBP1, TMEM62, GIPR, MIR642B, MIR642A, FBXO46, SNRPD2, LOC388553, DMWD, QPCTL, SIX5, RSPH6A, DMPK, GARRE1, GPI, PTGFRN, PDCD2L, RNF222, RPL26, LOC100128288, KRABD2, MYH10, FAM138B, STEAP3,
DBI, C2orf76, C1QL2, TMEM37, OR1E2, OR1E1, OR3A3, ASPA, SPATA22, TENT5C, FOXD4L1, OR1D2, ALOX15P1, C17orf100, MIR4520-1, MIR4520-2, TXNDC17, MED31, SLC13A5, OR1A1, FBXO39, OR3A1, OR3A2, KIAA0753, XAF1,
GARNL3, SLC2A8, OR3A4P, SNORD91B, SNORD91A, TSR1, SRR, MNT, ANGPTL2, SGSM2, ARSL, FSIP1, SNAP23, LOC339166, DERL2, C1QBP, POTEF, AMER3, GPR148, CLUH, PAFAH1B1, SCTR, WSCD1, ARHGEF4, PIMREG,
AIPL1, PITPNM3, TNFSF12, SLC35G6, TNFSF12-TNFSF13, POLR2A, NLGN2, CHRNB1, ZBTB4, SPEM2, SPEM1, TMEM102, FGF11, PLSCR3, SLC2A4, TNK1, TMEM256-PLSCR3, TMEM256, GPS2, EIF5A, NEURL4, ACAP1, YBX2, PTBP3, RALGPS1,
CYP4F30P, METTL16, TP53BP1, RCVRN, GLP2R, USP43, CT62, LRRC49, RPL29P2, TSN, NIFK, NIFK-AS1, KCNN4, SMG9, LYPD5, OR2K2, PNPLA4, ZNF483, ECPAS, ZMYND8, CCNE1, HASPIN, MFSD6L, ITGAE, PIK3R6,
WRAP53, PTPN18, IMP4, VMA22, SMPD4, MZT2B, TUBA3E, RAB6C, LOC389033, RAB6C-AS1, PUDP, FXR2, LOC1720, ZNF793, ZNF540, ZNF571-AS1, NTN1, MAP1A, SLC22A15, MAB21L3, ABHD4, VPS39, PLA2G4F, GANC, SAT2,
CAPN3, STARD9, SHBG, CLCA4, ZNF106, RAP1GAP2, SLC52A1, NDEL1, ACADVL, MIR324, ELP5, PHF23, DVL2, CTDNEP1, GABARAP, CLDN7, ZNF232, DDX11L2, WASH2P, ZFP3, TEKT1, ALOX12P2, ZNG1B, MIS12, LOC728392,
WDR3, NLRP1, TRPV3, OR1D4, GDAP2, ARSD, ARSH, PRKX, LOC389906, RPAIN, NUP88, SH3GLB1, UBL7, ZNF594, UBL7-DT, USP6, SCIMP, LOC100130950, PAX8, SELENOF, SEMA7A, LOC729739, CYP11A1, ZNF599, ZNF181,
PTGR1, ZNF527, CASQ2, VANGL1, NHLH2, WWC3, ARHGAP6, RTN4RL1, PIK3R5, RABL2A, EDC3, CLK3, ATP2A3, TSHB, TSPAN2, ARID3B, P2RX1, ELL3, EFNB3, P2RX5, P2RX5-TAX1BP3, EMC6, TAX1BP3, SERF2, MIR1282,
SERINC4, HYPK, MFAP1, SERF2-C15ORF63, SHPK, SSX6P, NLGN4X, TRPV1, SPAG17, CLCA3P, PDIA3, SCO1, TMEM220, MAGOH2P, ADPRM, MYH3, MYH4, MYH1, MYH2, MYH13, STX8, MYH8, MIR4435-2HG, NGF, ENO3,
INCA1, CAMTA2, SPAG7, DLG4, KIF1C, ASGR1, SLC16A11, CLEC10A, WARS2, TBX15, DNAH2, CCDC33, EYA2, PSMB6, PLD2, GLTPD2, ARSF, LINC01546, MXRA5, RABEP1, STS, LRIG3, CATSPER2P1, ASGR2, MAGI3,
LOC400685, GAS7, VMO1, FUNDC2P2, SUCLG1, DNAH6, TP53, DHX33, DPH1, OVCA2, MIR212, MIR132, HIC1, CYP1A1, TRABD2A, LMAN1L, CYP1A2, ULK3, CPLX3, MIR4513, CSK, ZMYND15, DENND1A, ZZEF1, NCBP3,
CAMKK1, PIN4P1, WDR76, CTNS, TM4SF5, PIRT, TMEM238L, C17orf107, CHRNE, GP1BA, PFN1, RNF167, SLC25A11, MELTF-AS1, MIR4797, DLG1-AS1, BACC1, BCL6B, MIR497, RNASEK, MIR195, SLC16A13, ALOX12, LOC100506713, RNASEK-C17orf49,
MIR497HG, VGLL3, SLC16A7, GYG2, MINK1, MELTF, LRRN1, LOC100505835, LINC00906, PHTF1, TMSB10, NCBP2AS2, PIGZ, ADAM30, SYCP1, MIR22HG, TLCD2, MIR22, BDH1, ZNF18, LOC284009, SLC68A1, SMG6, HAO2, HSD3B2,
HSD3B1, MIR3183, SCARF1, PRPF8, RILP, TIMM22, MYO1C, LINC00622, TRNT1, CRBN, IL5RA, KCTD11, TMEM95, OLFML3, SYT6, DCLRE1B, BCL2L15, PTPN22, AP4B1, RSBN1, AP4B1-AS1, HIPK1, TRIM33, KCMF1, SIKE1,
ZNF697, DOC2B, FRMPD4, JDP2, SERPINF1, FRMD5, NBPF7P, REG4, SERPINF2, HMGCS2, WDR81, NOTCH2, DNAH9, SHISA6, BHLHA9, HSD3BP4, SLC43A2, SMYD4, CRK, PRSS45P, TMEM63A, LINC00102, CD99, CD99P1, XG,
SRP9, DENND2C, BCAS2, LEFTY1, PYCR2, PPIP5K1, YWHAE, GPR101, LINC00892, ARHGEF6, CD40LG, MIR934, LOC653486, NRAS, CSDE1, MIR4638, TRIM41, AMPD1, SNORD96A, SNORD95, RACK1, MIR744, MAP2K4, SEC22B, TRARG1,
ZNF382, ZNF461, REG3G, REG1B, ABR, XXYLT1, ASMT, AKAP17A, ZBED1, DHRSX, LRRTM1, PITPNA-AS1, VGLL1, ZNF529, BRS3, HTATSF1, PITPNA, INPP5K, GTPBP6, PLCXD1, LINC00685, LOC100506388, PHGDH, FAR2P1, RPA1,
LINC00670, ELAC2, MYOCD, ARHGAP44, LOC613037, CORO1A, DBIL5P, MRM3, GEMIN4, TLCD3A, CDRT15P1, COX10-DT, UROD, HECTD3, ZSWIM5, ZNF567, ZNF790-AS1, SEC11A, ZNF790, REG1A, ZNF592, SCGB1B2P, WTIP, LIAT1, IL3RA,
CSF2RA, MIR3690, CRLF2, ASMTL-AS1, SLC25A6, ZNF536, PPP2R3B, LOC653513, PFN1P2, ZMAT3, SNORD61, RBMX, MIR4264, UBA2, TRIM7, RFLNB, OR2V2, KIF21A, RPH3AL, SLC2A13, CNTNAP5, OR2V1, NXN, HS3ST3A1, TMEM53,
MIR5584, LRRIQ3, EIF2B3, ZNF850, ENAH, REG1CP, REG3A, ASMTL, P2RY8, GSTA2, KIF2C, SNORD46, SNORD55, BEST4, SNORD38B, SNORD38A, RPS8, DYNLT4, BTBD19, PLK3, PTCH2, MAF, SHOX, REDIC1, ABCD2,
SMG1P5, MIR4731, LRRTM4, LRRK2, RNF220, CEPT1, DRAM2, BANP, WDR77, C1orf162, SYCE1L, MLLT10P1, LINC01160, ARMH1, MAP1LC3B, MIR5189, C16orf95, KLHDC4, ZFPM1, SLC7A5, JPH3, CA5A, KLF17, CD2BP2, FBXO31,
DMAP1, ERI3, SCG3, DMXL2, MGC12916, CDRT15, DYNLRB2, GLDN, CYBA, IL17C, MVD, LRIF1, CD53, CHI3L2, DENND2D, TVP23C, KCNMB2, CDRT4, LOC400548, CIBAR2, LINC00311, LOC727710, MIR5093, DDX20, INKA2-AS1,
INKA2, MIR3182, MIR4713, TIPE3, CYP19A1, OVGP1, ATP5PB, CIMAP3, PGBP, LINC01203, RAP1A, CTNNA2, ZNF785, ZNF764, ZNF688, ZNF689, COX10, ZNF469, LOC644189, ZFP82, LOC100287036, FRG1BP, ZCCHC14, TEKT3, HS3ST3B1,
MIR4719, TDRD12, ZDHHC7, TVP23C-CDRT4, MEIS3P1, CCDC24, B4GALT2, CKMT1B, DPH2, ATP6V0B, IPO13, ARTN, SNAI3, SNAI3-AS1, RNF166, KIAA0513, MIR4722, CTU2, ATXN3L, KCNA3, MIR1288, PABPN1L, TRAPPC2L, LOC100134317, CDT1,
APRT, GALNS, SLIT3, SLC6A9, TBC1D10B, HSBP1, FBXW10B, DCTPP1, SEPHS2, KLHL36, COTL1, PMP22, HSD17B2, HSDL1, DNAAF1, CRISPLD2, PIEZO1, CENPV, UBB, NUDT7, OSGIN1, COX4I1, CLMB, MIR1910, LOC100129617,
GINS2, RBM15, LOC440600, GSE1, ASB17, ADAMTS18, SLC16A4, LAMTOR5, GS1-600G8.3, PROK1, FOXF1, FENDRR, LOC400558, LINC00304, CYMP, KCNA2, KCNA10, ACSF3, IFI44, ZNF747, ZNF768, IFI44L, PTGFR, GABARAPL2, ADAT1,
TMEM170A, CHST6, PIGL, MTHFSD, FOXL1, FOXC2, FLJ30679, CDRT7, DLG1, SEPTIN1, MYL11, ZNF771, CBFA2T3, KCNC4, RNU5D-1, RNU5E-1, MEAK7, PTPRF, KDM4A-AS1, KDM4A, TTC19, TERF2IP, KARS1, TRIM16, KCNG4,
WFDC1, SDR42E1, MIR4256, WNT2B, TAF1C, ADAD2, MBTPS1, NECAB2, SLC28A1, ALG10B, TBC1D26, SNORD65, TRPV2, SNORD49B, SNORD49A, EMC8, DNAJB4, GIPC2, CDRT15P2, MLYCD, ZSWIM7, ADORA2B, SLC22A31, CDH15, CTRB2,
STRC, MSH4, SNORD45A, SNORD45C, RABGGTB, SNORD45B, ACADM, MPHOSPH6, LOC146513, LINC00917, PRR14, ZNF778, MIR4518, ITGAL, SLC44A5, LINC00665, DNAAF10, PNO1, ZNF48, ZFP1, LDHD, RGPD4-DT, ARHGAP18, LGALS9B, ATP2C2,
ADGRL2, ADGRL4, ZZZ3, SLC38A8, ZNF286A, KCND3, ZNF287, NCOR1, CLEC3A, LHX8, FPGT, ERICH3, MIGA1, MICAL2, PIGK, USP33, CSF1, C1D, BMP10, ARHGAP25, CNRIP1, PLEK, PROKR1, PPP3R1, ST3GAL3,
CTRB1, CFDP1, FUBP1, NEXN, IQSEC3, LAMA2, FBXO48, SNHG29, LRRC75A, EPHX1, ST6GALNAC3, SLC6A17, VAT1L, UBL4B, STRIP1, ALX3, SMCR5, TLDC2, SAMHD1, IRF8, AHCYL1, SNORA36C, NFU1, LOC100133920, GSTM3,
EPS8L3, GFPT1, BCAR1, GKN2, MIR3126, CDRT15L2, L3MBTL3, UOX, SAMD13, DNASE2B, TMEM244, LOC606724, SLX1A-SULT1A3, SLX1A, SLX1B, LOC388242, BOLA2, LOC613038, SULT1A4, SULT1A3, BOLA2B, SLX1B-SULT1A4, PLCG2, MTHFD2, TET3,
MOB1A, BOLA3-DT, BOLA3, ST6GALNAC5, MARCHF10, TACR1, SLC7A6OS, PLA2G15, SMPD3, SLC7A6, NFATC3, PRMT7, ESRP2, MIR33B, BPIFA2, SREBF1, HK2, SEMA4F, ADORA3, CHIAP2, ETAA1, MEIS1-AS3, MIR4778, ANTXR1, BPIFB2,
BPIFB6, PEMT, BPIFA3, MAPRE1, BPIFA1, VPS53, GKN1, BPIFA4P, POLE4, LOC100129935, MON1B, LGALS13, SUPT5H, TIMM50, DLL3, EID2B, EID2, SELENOV, DNMT3B, LBX2, PCGF1, TLX2, LBX2-AS1, WBP1, MOGS,
TTC31, CCDC142, MRPL53, DQX1, ZNF624, INO80B-WBP1, C2orf81, WDR54, INO80B, RTKN, ZFP14, LGALS16, BPIFB3, SSX2IP, GNG5, RPF1, CTBS, DCP1A, BPIFB4, LINC01555, MCOLN2, LPAR3, STAMBP, C2orf78, DUSP11,
ACTG2, TPRKB, MAFB, CDH13, DOK1, BIN1, M1AP, DGUOK, RAB11FIP5, SMG1P2, EGR4, CNTNAP4, TOM1L2, MIR5000, MIR137, MIR2682, MROH8, PRKACB, LOC644838, SNRNP27, FLJ31662, TGFA, PLEKHG2, RPS16, AAK1,
BPIFB1, ANKRD53, OR7E91P, TEX261, CD207, CLEC4F, FIGLA, ATP6V1B1, MIR548D2, MIR548AA2, AUP1, LOXL3, HTRA2, MIR4755, MIEF2, SHMT1, SMCR8, EMX1, SLC4A5, DCTN1, DCTN1-AS1, MIR137HG, CDK5RAP1, TMEM11, MCOLN3,
NATD1, DYSF, ZNF638, LOC339568, TTLL7, RBL1, CCT7, FBXO41, AK5, SPR, MRC2, DSN1, MGC27382, EIF2S2, MIR4423, DNAI3, ZNF341, SMYD5, NOTO, PRADC1, FOXO3B, TLK2, CHMP4B, FBXW10, TVP23B,
COMMD7, CCDC144CP, SACK1G, USP22, MXD1, ASPRV1, VAX2, PTBP2, SUN5, KRT16P3, FLII, ATPAF2, GID4, C20orf144, NECAB3, E2F1, ACTL10, ADD2, PLD6, LLGL1, ALKBH5, MYO15A, SACK1D, DRG2, EVA1A,
LOC646626, BCL10, SYDE2, C1orf52, TOP3A, COPS3, PPP1R16B, RAB5IF, SLA2, TGIF2-RAB5IF, TGIF2, MYL9, CBFA2T2, NDRG3, GSTM5, CCDC144NL, DHRS7B, CYP26B1, SNTA1, SLC32A1, ACTR5, SRC, MTRNR2L1, MTCL2, SFXN5,
FLJ36000, RALY, LOC100287792, ZC3H18, GMFG, LRFN1, METTL2A, RASD1, CPNE8, PRPSAP2, TYW3, RWDD3, TNNI3K, FPGT-TNNI3K, PCYOX1, SNRPG, TIMCC, MIR4530, ZFP36, TLCD4, TIA1, DRC3, ALMS1, DHX35, LOC149950,
C20orf203, RAI1, MED29, PAF1, FLCN, SAMD4B, MED9, NT5M, TNFRSF13B, IFNL1, MPRIP, ARHGAP40, RPN2, MANBAL, GHRH, LINC00489, ADIG, NAT8, VSTM2L, MPHOSPH10, PAIP2B, KCNJ12, KCNJ18, TRIM16L, GMCL1,
SLC5A10, EMILIN3, LPIN3, KRT17P5, PLCG1, MAP2K3, TBC1D28, CMIP, NNAT, BLCAP, NBPF4, PCBP1, TLCD4-RWDD3, ZNHIT6, GCFC2, OR4F17, ZNF286B, TTI1, CHIA, ALG14, CTNNBL1, CNN3, LOC729970, ADCY9, SLC25A24,
SNRNP40, CTTNBP2NL, ZNF302, EVPLL, APLF, SMIM22, ROGDI, KIAA1755, PCBP1-AS1, RPRD1B, CRYZ, SPECC1, VAV3-AS1, BPI, ROMO1, C2orf42, CHST5, TMEM231, CCN1, PXMP4, OCLN, BUB1, CORO7-PAM16, CORO7, PAM16,
VASN, ACTR2, SERTAD2, GLYR1, UBN1, LDC1P, LOC339807, SPAG4, TOP1, PEF1, COL16A1, PLAGL2, TSPYL3, BCYRN1, ODF2L, CLCA2, CPNE1, RBM12, COL24A1, DPYD-AS1, SPRED2, SLC44A3, AAR2, POFUT1, GLOD4

Low copy number (1095):
AKR7A2, AGAP1, TRAPPC2, FZD10, PHF1, CHRAC1, ADGRA3, STK11, SV2C, TCEANC, KIAA1549L, KIR3DL1, GBA3, SLC66A1, GNB1, RNY4, XPO1, SPATA6L, RASSF3, APTR, GBF1, PALM2AKAP2, EGFL6, RAB9A, CUTA,
ZNF90, FZD10-AS1, COP1, MED26, MIR5004, KIR2DL4, NADK, DLEU2, DLEU1, DOCK5, CDCA2, GNRH1, FKBP3, FANCM, MIS18BP1, WAC, USP34, ATP2C1, RTN3, AGPS, CAPN1, ORC5, ATP6V0A2, FOXP1, MRPL49,
SYVN1, FAU, PKM, AACSP1, ZNF354B, SEMA3C, MATR3, PAIP2, SRSF4, ITPR3, RNU6-53P, PTPN12, ST13P4, FCGBP, PRIMPOL, CENPU, LOC728175, CASP3, LOC100190940, ZFP2, LINC00507, ATL3, LINC00939, LINC00673, ATP5F1D,
MIDN, KCTD9, LPCAT1, PLA2G5, HELT, BCOR, KCNMA1, ATP5F1EP2, PRDM16, LGR5, OFD1, MIR3170, PVT1, MAPKAP1, RNF113B, PIWIL1, SYNGAP1, ARID1B, LOC100130691, PUM3, KCNV2, PARP6, CLK4, ZNF354A, EZR,
ADAM29, SPATA4, ASB5, SPCS3, COL4A1, NHSL3, YARS1, TBL1XR1, MIR3945, LOC731424, LINC01093, SLED1, CTXN1, TIMM44, ELAVL1, RAD23B, MMEL1, PLCH2, TTC34, HES5, SNX25, CFAP97, UFSP2, LRP2BP, ANKRD37,
CFAP96, CCDC110, POLE, ZNF277, PDLIM3, WWC2-AS2, CIBAR1P2, CDKN2AIP, WWC2, LOC389247, ING2, CLDN22, CLDN24, NACC2, LRCH1, COL4A2, CCDC92, TRAPPC11, RWDD4, MIR4276, CEP44, GABRD, TMEM52, CALML6, ANKS1B,
PPME1, THAP3, PHF13, DNAJC11, LOC284661, MORN4, PI4K2A, HOGA1, CBARP, NEBL, FLJ44511, PDGFA, STOX2, PIK3CD-AS1, PIK3CD, SNAPC2, TGFBR3L, AVPI1, ACTRT2, PRDM16-DT, MIR4251, GLRA3, HPGD, PRXL2B, FAAP20,
SKI, SLC25A4, SLC2A7, ENO1-AS1, ENO1, CA6, GPR157, MIR34A, SLC2A5, DEFA10P, LOC100288069, TRAPPC9, AGO2, LATS2, SHC2, STK24, JAK1, TLK1, STK32B, CORO2A, ZNF664, PGD, CORT, CENPS-CORT, CENPS,
DFFA, MIR551A, IGDCC4, IGDCC3, PARP16, MIR4511, DENND4A, CLPX, PDCD7, CILP, UBAP1L, KBTBD13, SPG21, ANKDD1A, RASL12, SLC51B, LINC02393, ZNF486, WRAP73, TPRG1L, PIF1, PLEKHO2, LRRC7, RHOG, PGAP2,
NUP98, MIR4687, FBXO8, WDR17, LOC100128554, TAS1R1, SMIM1, GFOD3P, LINC01134, LINC01346, LRRC47, DFFB, C1orf174, SYNE2, FNDC10, MIB2, VEGFC, PRKAR1B, MIR429, MIR200A, MIR200B, C1QTNF12, B3GALT6, AGA, SCAF8,
PEX10, CPTP, TAS1R3, DVL1, INTS11, MXRA8, PUSL1, SCNN1D, JPH1, ACAP3, SSU72, ATAD3A, TMEM240, RNU5F-1, DNAH10, PANK4, LOC115110, RER1, CTNNBIP1, LZIC, NMNAT1, RBP7, SPDYC, GRIK3, SPANXN2,
CAPZB, RAB11FIP4, HSP90AA4P, CUX1, VAMP3, MIR4417, SLC24A1, DPP8, MTFMT, ACACB, MIR1272, RBPMS2, ANKRD40, MIR4689, CCDC27, UBE4B, KLHL17, TNFRSF18, HES4, PLEKHN1, PERM1, ISG15, NOC2L, TTLL10, SAMD11,
MIR1305, MGC45800, SLC45A1, IFNA7, ATP8A2, IFNA10, LINC01342, UBE2J2, CLTC, PTRH2, MAP2K7, NFYC, LOC148413, MRPL20, CCNL2, AURKAIP1, VWA1, ANKRD65, TMEM278, TNFRSF14, LOC100129534, JMJD1C-AS1, UNC5B, UTS2, ARHGEF16,
INTS14, HACD3, CUL1, OAZ2, NOL9, PLEKHG5, TNFRSF25, HES2, ESPN, MIR4252, MEGF6, RPL22, RNF207, LUC7L3, GPR153, HES3, ICMT, ACSL1, LOC100130417, SDF4, TNFRSF4, H2BC4, H2AC6, ATAD3C, ATAD3B,
KIF1B, PRSS23, TLR3, SPSB1, RALYL, PLAAT3, ANKRD11, TNFRSF9, PER3, PARK7, WFIKKN2, TOB1-AS1, TOB1, MBNL1, LINC01242, APBB2, DLX3, MRPL27, TMEM92, PDK2, DLX4, SAMD14, SGCA, H1-9P, PPP1R9B,
COL1A1, ACSF2, RSAD1, CHAD, EME1, LRRC59, CACNA1G-AS1, EPN3, MYCBPAP, SPATA20, KCNAB2, CHD5, FLJ38576, KLKB1, CYP4V2, ZBTB48, CEP104, FAM41C, FAM117A, SLC35B1, TAC4, FLJ45513, KAT7, FAAP100, HOXB7,
ANXA2, TMEM201, ERRFI1, CTNND1, GGA3, MRPS7, LOC100287042, MIF4GD, SLC25A19, TMEM105, LINC00482, MORN1, TSPYL6, SPATA21, SBNO2, EIF4A3, CBX4, CCDC40, FARP1, HOXB-AS3, HOXB6, ACOT7, HOXB1, MIR10A, HOXB2,
HOXB3, HOXB4, HOXB5, HOXB8, XYLT2, ABCC3, EXD3, KLHL21, CHMP6, FSCN2, ACTG1, NUP85, SUMO2, NT5C, ARMC7, TMX2-CTNND1, MIR636, JMJD6, METTL23, SRSF2, ST6GALNAC1, ST6GALNAC2, TSEN54, CASKIN2, TMEM94,
MIR3678, LLGL2, FAM149A, MIR4739, ENPP7, SGSH, TSPAN10, PDE6G, OXLD1, CCDC137, NPLOC4, GAA, CARD14, CBX8, TRIML2, MTNR1A, ZFP42, CBX1, MIR1203, SNX11, NFE2L1, H6PD, TP73, FDXR, CDR2L,
HID1, GRIN2C, OTOP2, USH1G, NAT9, MIR3615, NHERF1, CD300LF, CFAP74, UTP18, GPM6A, BAIAP2-DT, STAT1, NXPH3, LOC284080, PHB1, HOXB13, PRAC2, PRAC1, MIR3185, MIR196A1, HOXB9, F11, F11-AS1, DCTD,
IFNA16, KCTD2, SLC16A5, JPT1, KIRREL3-AS2, SPHK1, AANAT, RHBDF2, PRPSAP1, UBALD2, SNORD1A, SNORD1B, SNORD1C, SNHG16, FBF1, ENDOV, MIR4730, NDUFAF8, TEPSIN, RCL1, ARL16, SLC26A11, NEIL3, INPP4B, MIR876,
SNORD104, SNORA50C, CBX2, NME2, NME1-NME2, NME1, SPAG9, SEPTIN2, HDLBP, LOC339975, MIR152, COPZ2, CDK5RAP3, EZH2, MIR873, ATP5PD, MRPL58, OTOP3, FADS6, SLC38A12, RAB37, ITGA3, NGFR, PHOSPHO1, FLJ40194,
CACNA1G, CALCOCO2, GIP, ATP5MC1, SNF8, UBE2Z, CNTNAP3B, PRR5-ARHGAP8, APOH, GLI3, ENPP6, IFNK, C9orf72, IRF2, LINC00115, CACNG5, MIR338, MIR1250, MIR657, MIR3065, RNF223, AGRN, FOXJ1, UBE2O, ENGASE,
MXRA7, LOC100294362, PRCD, CYGB, TRIM47, TRIM65, MRPL38, EVPL, ZACN, CDK3, GALR2, ERLN, SMIM5, RECQL5, GRB2, NPTX1, CEP131, KCNH6, ACE, PRR29, ICAM2, FTSJ3, PSMC5, TCAM1P, GH1,
SMARCD2, SYNGR2, TK1, AFMID, IL40, SOCS3, SGMS1, PPP1R27, GCGR, P4HB, MCRIP1, PNPO, PRR15L, BIRC5, TMEM235, SLC25A10, MILR1, MRPL12, HGS, SCARNA16, SNHG20, MIR5047, DDX5, MIR3064, POLG2,
PLEKHM1P1, ARHGAP27P1, TRIML1, DHX40, SP2, LRRC19, AJAP1, LOC283194, DCAF7, TACO1, CACNG1, LOC729683, MAP3K3, LIMD2, STRADA, TTLL6, NPHP4, VMP1, MBTD1, SGSM3, IGF2BP1, GNGT2, ABI3, GPRC5C, CD300A,
GNA13, AMZ2P1, PECAM1, LRRC37A3, SLC35E2B, MMP23B, RNF157-AS1, CD300LB, SPOP, MIR634, TBKBP1, KPNB1, GPR142, BTBD17, EXOC7, TBX21, ACYP2, PVALEF, RNF157, UNC13D, TEN1-CDK3, ACOX1, TEN1, H3-3B, ZNF664-RFLNA,
SAP30BP, RERE, MLLT3, CYB561, CSHL1, SCN4A, CD79B, MRPL45P2, RGS9, FLJ45079, ALYREF, ARHGDIA, TMC6, TMC8, TNRC6C, NPEPPS, ANAPC11, CEP95, SP6, PSMD12, SCRN2, LRRC46, DNAI2, STIM1, MRPL10,
NOL11, SNORA38B, C17orf58, CCDC47, CACNG4, KPNA2, CD300LD-AS1, CD300LD, SORBS2, LINC01128, LINC00290, IFNA17, MOB3B, EQTN, KIF19, C1orf159, LGALS3BP, CANT1, C1QTNF1-AS1, C1QTNF1, TIMP2, CEP295NL, QRICH2, MAFG, SIRT7,
PYCR1, MAFG-AS1, SRP68, WBP2, PCYT2, NPB, SSTR2, COG1, MYADML2, MIR4738, UNK, VCF1, MFSD11, SLC38A10, CLSTN1, AXIN2, MTAP, ERN1, B4GALNT2, MIR4729, GDPD1, MGC16275, TENM3, RPL38, PRKAR1A,
PLAA, IFT74, HELZ, CAAP1, BPTF, MYL4, MMP23A, USP36, MIR4473, DHRS4L2, LINC00511, SMG8, WNT3, MIR635, WIPI1, NOTUM, CPSF4L, GALK1, MTNAP1, LOC440461, MYO15B, DDX42, WNT9B, KIR2DS4, LOC100507351,
SUGCT, LOC100190986, NPIPB3, AMZ2, SMURF2, RNF213, TANC2, TBX2, PGS1, LINC02875, LILRA3, NPAS3, NACA2, TBX4, MIR4524B, MIR4524A, ABCA9, ABCA10, ABCA8, RPRML, MIR5089, GOSR2, NAV2, MIR301A, PRR11,
CHCT1, OSBPL7, IFNA5, APPBP2, SMG1P3, ASPSCR1, STRA13, ITGB4, TBC1D3P2, EFCAB3, EFCAB13, ITGB3, MIR454, SKA2, GSG1L, CDC27, YPEL2, ARHGAP27, TTYH2, IFNA14, ABCA5, ASAP2, ZNF609, JMJD1C, ABCA6,
CD300E, ZNF652, SPATA32, MAP3K14-AS1, MIR4737, HEATR6, SCARNA20, DCXR, GPS1, DUS1L, RAC3, LRRC45, CDC42EP4, TMEM100, PCTP, HLF, MMD, MTMR4, SEPTIN4, PPM1E, LINC00674, SLC16A6, MAP3K14, COX11, KLHL9,
FMNL1, TUSC1, MAP2K6, ICE2, MIR4316, USP32, FASN, LOC400620, TEX19, UTS2R, CD7, RNFT1, CA4, WFDC21P, LOC653653, RPS6KB1, PPM1D, RFNG, HEXIM1, HEXIM2, MED13, TUBD1, LINGO2, C1QL1, RAD51C,
SPATA31A6, DAPK1, KIF2B, IFNA6, IFNA13, IFNA2, LINC02089, CUEDC1, INTS2, HIGD1B, SLC16A3, SECTM1, CSNK1D, TBC1D3P1-DHX40P1, CSH2, TOM1L1, LINC02210, ARF2P, LOC644172, PRKCZ, ACBD4, ARSG, SEC14L1, PLEKHM1, OR4D1,
MSX2P1, MIR142, MIR4736, DYNLL2, VEZF1, SRSF1, CYTH1, GFAP, DNAAF19, GJC1, EFTUD2, KIF18B, MIR4474, IFNA22P, GH2, STXBP4, KANSL1-AS1, ADAM11, TEX14, NMT1, DCAKD, TRIM37, SUPT4H1, TSPOAP1-AS1, TEX2,
OGFOD3, LOC100506422, OR4D2, MRPS23, BAIAP2, STH, BRIP1, LINC01098, CD300LG, OSBPL10, SOST, DUSP3, CFAP97D1, HSF5, CEP112, LPO, EPX, MKS1, CYBC1, PPY, HEXD, MPP2, FAM215A, FOXK2, VWF,
DHX8, ETV4, IGBP1, SNORD94, PTCD3, CDK11A, CDK11B, MPP3, MIR491, DBF4B, MEOX1, TMEM101, NAGS, RNF43, RORA, MAPT-IT1, RAB40B, FN3K, FN3KRP, MPO, TSPOAP1, RPTOR, CCND2, CSH1, NARF,
PYY, MIR2117, IMMT, LINC00469, ITGA2B, HDAC5, G6PC3, IFNA8, MEIOC, CCDC43, LSM12, KCNJ2-AS1, SLC35E2A, UBTF, FAM20A, TMUB2, ATXN7L3, ZNF750, ASB16-AS1, ASB16, DUX4L4, IFNA1, KIRREL3, MIEN1, MIR4728,
MGAT5B, TCAP, PNMT, STARD3, PGAP3, MIR31, ARL4D, DNAH17, HROB, KCNJ16, FZD2, KCNJ2, WDR45B, GRN, SLC25A39, FAM171A2, RUNDC3A, SLC4A1, MIR21, NEUROD2, PPP1R1B, GPATCH8, IFNE, TEK, SOX9,
ANKFN1, CCDC57, SLC25A33, SPPL2C, TBCD, FHIT, FAT1, MIR676, SDK2, GRB7, PLCD3, EIF1, GAST, MAPT-AS1, KRT38, LOC100505782, KRT31, G6PC1, AARSD1, RND2, PTGES3L-AARSD1, VAT1, RPL27, IFI35, PTGES3L,
AWAT2, PEX14, ACSL3, KRTAP9-9, KRTAP17-1, KRTAP16-1, HAP1, TBC1D16, KRT32, KRT35, KRT36, KRT17, KRT42P, KRT16, ZPBP2, CDK12, CCDC200, TMEM106A, NBR1, KRT34, KRT37, CCT8L2, PITPNC1, NBR2, VPS25,
WNK4, COA3, CNTD1, LINC00671, AOC4P, AOC2, BECN1, AOC3, RAMP2-AS1, RAMP2, RUNDC1, PSME3, XKRX, KRTAP4-9, KRTAP4-1, KRTAP4-3, KRTAP4-2, KRTAP4-5, KRTAP4-4, KRTAP4-6

Gene set: SNU738
cell line derived from central_nervous_system (Cancer Cell Line Encyclopedia)
